# ABara

Organism: Caenorhabditis elegans
Source: Alliance of Genome Resources curated wild-type expression

embryonic cell

Genes expressed here (15):
- sdz-4 (F-box domain-containing protein): (Nematoda Life Stage, in situ reporter) PMID:15581881
- sdz-36 (SKN-1 Dependent Zygotic transcript): (Nematoda Life Stage, in situ reporter) PMID:15581881
- glp-1 (glp-1/Notch intracellular domain): (Nematoda Life Stage, immunohistochemistry) PMID:8168128
- sun-1 (Sun domain-containing protein 1): (Nematoda Life Stage, immunohistochemistry) PMID:15100407
- sdz-33 (F-box associated domain-containing protein sdz-33): (Nematoda Life Stage, in situ reporter) PMID:15581881
- plp-1 (Transcriptional activator plp-1): (Nematoda Life Stage, immunohistochemistry) PMID:19084000
- ceh-13 (Homeobox protein ceh-13): (Nematoda Life Stage, in situ reporter) PMID:11820809
- mes-3 (Polycomb protein mes-3): (Nematoda Life Stage, immunohistochemistry) PMID:11729149
- ngn-1 (Helix-loop-helix protein ngn-1): (Nematoda Life Stage, in situ reporter) PMID:32273286
- inx-3 (Innexin-3): (Nematoda Life Stage, immunohistochemistry) PMID:12679112
- nhr-2 (Nuclear hormone receptor family member nhr-2): (Nematoda Life Stage, immunohistochemistry) PMID:9133437
- mrg-1 (Mortality factor related protein 1): (Nematoda Life Stage, immunohistochemistry) PMID:17215300
- wee-1.1 (Membrane-associated tyrosine- and threonine-specific cdc2-inhibitory kinase wee-1.1): (Nematoda Life Stage, RNA in situ) PMID:10209262; (Nematoda Life Stage, in situ reporter) PMID:25181289
- mom-2 (Protein mom-2): (14-cell embryo Ce, RNA in situ) PMID:28049659
- scc-1 (Sister chromatid cohesion protein 1): (Nematoda Life Stage, immunohistochemistry) PMID:12808038

Identifier: WBbt:0006162
Parent terms: is a embryonic cell
